LACTB2 (Homo sapiens): relations recorded in curated interaction databases

LACTB2 interacts with ABHD11 (BioGRID) [PMID 31536960]; ACTN3 (BioGRID) [PMID 33961781]; AK2 (BioGRID) [PMID 31536960]; AKR1C2 (BioGRID) [PMID 35831314]; BROX (BioGRID) [PMID 35831314]; C1orf198 (BioGRID) [PMID 31536960]; CKM (BioGRID) [PMID 33961781]; CLIC4 (BioGRID) [PMID 31536960]; CMBL (BioGRID) [PMID 35831314]; CMPK1 (BioGRID) [PMID 31536960]; COA7 (BioGRID) [PMID 31536960]; COIL (BioGRID) [PMID 22939629]; COX4I1 (BioGRID) [PMID 31536960]; CRYZ (BioGRID) [PMID 31536960]; CTSB (BioGRID) [PMID 31536960]; DDAH1 (BioGRID) [PMID 31536960]; DDAH2 (BioGRID) [PMID 31536960]; DGUOK (BioGRID) [PMID 31536960]; ENO1 (BioGRID) [PMID 31536960]; FABP5 (BioGRID) [PMID 35831314]; FHL1 (BioGRID) [PMID 35831314]; FKBP1A (BioGRID) [PMID 35831314]; FXN (BioGRID) [PMID 31536960]; GATD3 (BioGRID) [PMID 31536960]; GLRX5 (BioGRID) [PMID 31536960].
LACTB2 interacts with GPI (BioGRID) [PMID 26344197]; GRHPR (BioGRID) [PMID 31536960]; GSTP1 (BioGRID) [PMID 31536960]; GUK1 (BioGRID) [PMID 31536960]; HAGH (BioGRID) [PMID 26344197]; HDHD3 (BioGRID) [PMID 31536960]; HINT1 (BioGRID) [PMID 31536960]; HINT2 (BioGRID) [PMID 31536960]; ISCA2 (BioGRID) [PMID 31536960]; ISOC1 (BioGRID) [PMID 26344197]; LAP3 (BioGRID) [PMID 31536960]; LYPLA2 (BioGRID) [PMID 26344197]; MDH1 (BioGRID) [PMID 35831314]; MIPEP (BioGRID) [PMID 31536960]; MPST (BioGRID) [PMID 31536960]; MSRB2 (BioGRID) [PMID 35831314]; MTPN (BioGRID) [PMID 31536960]; MYDGF (BioGRID) [PMID 35831314]; MYH1 (BioGRID) [PMID 33961781]; MYH13 (BioGRID) [PMID 33961781]; MYH4 (BioGRID) [PMID 33961781]; MYH7 (BioGRID) [PMID 33961781]; NAGK (BioGRID) [PMID 21988832]; NDRG3 (BioGRID) [PMID 22939629]; NDUFAB1 (BioGRID) [PMID 31536960].
LACTB2 interacts with NENF (BioGRID) [PMID 31536960]; NUDT19 (BioGRID) [PMID 35831314]; NUP210 (BioGRID) [PMID 22939629]; OGA (IntAct/BioGRID) [PMID 26186194, 28514442, 33961781]; PALM2AKAP2 (BioGRID) [PMID 22939629]; PARK7 (BioGRID) [PMID 31536960]; PDCD6IP (BioGRID) [PMID 26344197]; PDP1 (BioGRID) [PMID 31536960]; PGM3 (BioGRID) [PMID 26344197]; PMPCA (BioGRID) [PMID 31536960]; PPIL1 (BioGRID) [PMID 35831314]; PPP4R3B (BioGRID) [PMID 22939629]; PRDX6 (BioGRID) [PMID 31536960]; RAB11FIP5 (BioGRID) [PMID 31536960]; RFK (BioGRID) [PMID 35831314]; SCRN1 (BioGRID) [PMID 33961781]; SIAH1 (IntAct/BioGRID) [PMID 25416956]; SMS (BioGRID) [PMID 22939629]; SOD1 (BioGRID) [PMID 26344197]; SPR (BioGRID) [PMID 31536960]; SSU72 (BioGRID) [PMID 22939629]; TBCA (BioGRID) [PMID 31536960]; TRIM67 (BioGRID) [PMID 36215168]; TST (BioGRID) [PMID 35831314]; TXNL1 (BioGRID) [PMID 22939629].
LACTB2 interacts with UBE2H (BioGRID) [PMID 22939629]; UCHL1 (BioGRID) [PMID 31536960]; VCP (BioGRID) [PMID 35562734]; WDR1 (BioGRID) [PMID 26344197]; ZRANB1 (BioGRID) [PMID 35944360].